SKCO1_LARGE_INTESTINE
Homo sapiens, Harmonizome dataset CCLE Cell Line Proteomics

Colon Adenocarcinoma cell line (Cancer Cell Line Encyclopedia)

Link: https://depmap.org/portal/cell_line/SKCO1_LARGE_INTESTINE
Set type: cell line
Association: gene-cell line associations by differential expression of genes across cell lines
Measurement: protein expression by mass spectrometry

Genes (340):
DCTD, ROGDI, SOX4, ICMT, PLPP3, QKI, CCNB1, ABLIM3, CEACAM6, ZFAND5, ZNF281, AGGF1, ERRFI1, ARMC6, DXO, DDI2, BLMH, POLR1H, MLF2, LGALS9, PPP1R14B, PSMB10, KLC1, GALC, CNIH4,
TOR2A, RFLNB, PLEKHF1, RFX5, TTC4, MTHFD1L, AP5S1, SNX14, EIF4ENIF1, SIGIRR, TXNL4A, CREB1, TGM5, CENPK, BGN, FARSB, NTMT1, CD2BP2, PTDSS1, NFATC4, RAD54B, GPSM1, CDH11, MAGEC1, YKT6,
SF3B6, BBC3, ARHGEF17, RHOJ, MRPS18B, TMEM131L, KLF10, ATAD3A, SERPINB9, PCBP2, PLEKHA5, ANXA8, DCUN1D5, MBD1, PPP4R3B, MTHFSD, TMX4, RIOK2, PDE3B, CEP68, AGRN, SPAG5, B4GALT7, XRCC4, HEXIM1,
GTF2E1, YBX3, UBE2M, LYSMD2, BNIP3L, MSH2, SEMA7A, TM9SF3, EIF3B, SOD2, SIGMAR1, TAF12, MPHOSPH6, TPBG, COMMD8, APLP2, CHKB, CD109, ZMYND8, GET4, RPL13A, CDK5, SRCAP, RRP15, ZBTB10,
REPS1, RRBP1, PPP1R14C, ARHGAP17, SOX6, TSC22D1, EVI5L, RAPGEF6, AKR1B1, PACC1, SNU13, LSP1, RRP8, NRBF2, DHRS9, NOL11, SDHAF3, DYNLT3, TENM2, DST, WDR33, HEMK2, CAPZB, NUP210, CASP5,
PPIL1, WDHD1, AGA, DR1, PPP6C, BRD8, KHDC4, ADI1, PLEC, CLN8, TCTN2, NOP53, ATP5MK, UBE2L6, METAP1, BZW1, SIAH1, TWSG1, MAP4, TIMP1, GLCCI1, RAB5C, CALR, CMC4, APOC1,
STK24, ARPC5L, EEF1D, DDX21, MPC2, NPTN, ANKRD49, OASL, SLC38A2, SCAMP4, CLTC, EXOSC3, PIAS3, PELO, NAGA, PSMG4, GCN1, CAV2, AMPH, REV1, SPANXB1, GNAO1, MLF1, ZKSCAN4, BRK1,
PSMB4, SLC49A4, CIAO2A, EXTL2, CLOCK, POU3F3, CLGN, SMYD4, GAP43, NCEH1, NFATC2IP, CA9, CCNC, TMEM67, NDUFS1, LSM12, GPN2, NDUFB10, UFD1, VPS37A, CTAGE15, GDI1, PMS2, SRSF2, ROBO1,
LYRM4, RASSF1, ITGA4, ZBTB9, LRCH2, ZNHIT3, MSANTD2, GSTP1, LARS2, SLC25A1, WAS, DCAF7, RBM25, SUMO1, RAB3GAP1, GPCPD1, EMD, DHCR24, CAV1, APLF, OAS3, TCERG1, RAD23A, RELB, RAN,
FKBP7, GABPB1, STEAP4, PPIF, CNOT12, APBA3, SMPD4, ISCA2, ABL1, RPS19BP1, SEPTIN11, GPKOW, CCDC106, LIN7A, RPA2, CRIM1, NXF1, LRPAP1, MRPL38, SMARCC2, NRIP1, FMC1, PTK7, NCOA7, COPS7B,
CLIC4, TPR, ANAPC7, TAF1, HADHA, NCOA1, MYH10, SLC29A1, PYCR2, SNRPA1, TMT1A, MT1L, MRPL19, CSPG4, EXTL3, CCDC92, PUS7, KIF21B, GCSH, RABL3, NCBP3, MLX, WDSUB1, YAF2, HERPUD1,
MATN2, VGLL4, CLIP1, NSUN3, RC3H2, L1CAM, AIF1, RRAGC, RAP1GAP, LRCH3, SLX9, LOXL2, ZNF597, NAA10, CYRIA, NDUFB5, HEATR3, WBP11, DCUN1D1, PUF60, NDUFA13, SCAMP1, ALG1, PROSER1, VPS45,
HAGHL, PPT1, AGO1, PRKAA1, HSD17B4, GLRX, UTP18, ATM, RCHY1, LUC7L2, ARFGAP3, FTO, COX4I1, ALDOC, FRMD8, PDIA5, LIMS1, PKM, PSMG1, HNRNPAB, XRCC1, OARD1, DDX54, STARD7, CCDC150,
GINS3, PPM1F, SDC1, COP1, LIAS, PCBP3, EXOSC1, NDUFV1, ATP6V1C1, CPVL, PPIL3, MAGEA10, PTBP3, PTPN7, MRPS23
